Organism: Schizosaccharomyces pombe
Source: PomBase single-locus phenotype annotations

Genes whose perturbation gives this phenotype (3):
- mst1 (histone acetyltransferase, KAT5 family Mst1): mst1-L271P (amino_acid_mutation, Not assayed or wild type, cell growth assay) PMID:19915592
- ppc1 (phosphopantothenate-cysteine ligase): ppc1-537 (amino_acid_mutation, Not assayed or wild type, Western blot assay) PMID:23091701
- hos2 (class 1 histone deacetylase Hos2): hos2delta (deletion, Western blot assay) PMID:11884604

Further genes annotated to more specific terms (12):
- hht2 (histone H3 h3.2)
- epe1 (Jmjc domain-containing protein Epe1)
- hst4 (histone deacetylase, Sirtuin family, NAD-dependent Hst4)
- leo1 (RNA polymerase II-associated Paf1 complex protein Leo1)
- gcn5 (SAGA complex histone acetyltransferase catalytic subunit Gcn5)
- hsk1 (Dbf4(Dfp1)-dependent protein kinase Hsk1)
- pof3 (F-box protein Pof3)
- rtt109 (histone lysine acetyltransferase Rtt109)
- oca2 (serine/threonine protein kinase Oca2)
- cha4 (transcription factor Cha4)
- set1 (histone H3-K4 methyltransferase Set1)
- alp5 (chromatin-remodeling complex subunit Arp4)

Phenotype: decreased histone acetylation during vegetative growth
A cellular process phenotype observed in the vegetative growth phase of the life cycle in which histone acetylation occurs to a lower extent than normal.
Identifier: FYPO:0000331
Synonyms: reduced histone acetylation during vegetative growth
Parent terms: is a abnormal histone acetylation during vegetative growth
Child terms with annotated genes: decreased histone H3-K14 acetylation at centromere outer repeat during vegetative growth (1); decreased histone H3-K4 acetylation during vegetative growth (1); decreased histone H3-K56 acetylation during vegetative growth (5); decreased histone H4-K5 acetylation during vegetative growth (2); decreased histone H4-K8 acetylation during vegetative growth (1); decreased histone H4-K12 acetylation during vegetative growth (4); decreased histone H4-K16 acetylation at boundary element IRC1L during vegetative growth (2); decreased histone H4-K16 acetylation at telomere during vegetative growth (1)
